Relations of Homo sapiens ACAN in MSigDB transcription factor motif sets, through Pathway Commons

ACAN has its expression controlled by CEBPA; CEBPB; DBP; HOXA9; MAZ; MEIS1; MYC; PAX4; REL; RELA; ZEB1.